Renal Fibrosis
Homo sapiens, miEAA, HMDD precursor

microRNAs (18):
hsa-mir-192, hsa-mir-215, hsa-mir-29a, hsa-mir-378a, hsa-mir-106b, hsa-mir-155, hsa-mir-21, hsa-mir-29c, hsa-mir-382, hsa-mir-23a, hsa-mir-30e, hsa-mir-214, hsa-mir-29b-2, hsa-mir-196b, hsa-mir-29b-1, hsa-mir-1908, hsa-mir-27a, hsa-mir-152
